# Budd-Chiari syndrome

Organism: Homo sapiens
Source: Enrichr library Rare Diseases GeneRIF Gene Lists
Set type: genes associated with a disease
Resource: https://www.ncbi.nlm.nih.gov/gene/about-generif

Genes (15):
APOA1, CALR, CPB2, CYP2C9, F2, F5, F7, FGB, HBB, JAK2, MPL, MTHFR, NPPC, SERPINE1, VKORC1
